# congenital myopathy 14

Organism: Homo sapiens
Source: Alliance of Genome Resources disease annotations
Evidence codes: IAGP association of genotype and phenotype

A congenital myopathy that is characterized by onset of severe muscle weakness apparent at birth and sometimes in utero and that has material basis in homozygous mutation in the MYL1 gene on chromosome 2q32. Affected infants have difficulty breathing independently and usually require mechanical ventilation for variable lengths of time.

Associated genes (1):
- MYL1 (myosin light chain 1): implicated, IAGP

Identifier: DOID:0081346
Synonyms: CMYO14; CMYP14; Congenital Myopathy with Fast-Twitch (Type ii) Fiber Atrophy; congenital myopathy with reduced type 2 muscle fibers; MYL1-RELATED CONDITION; MYOFTA
Parent terms: is a autosomal recessive disease; is a congenital myopathy; is a atrophic muscular disease
